Gene set: dorsal/ventral neural tube patterning
Species: Homo sapiens
Database: Harmonizome dataset GO Biological Process Annotations
Description: The process in which the neural tube is regionalized in the dorsoventral axis. (Gene Ontology, GO_0021904)
Link: http://amigo.geneontology.org/amigo/term/GO:0021904
Set type: biological process
Association: gene-biological process associations from curated gene annotations
Measurement: association by literature curation

Genes (14):
- BMP4 (bone morphogenetic protein 4)
- FKBP8 (FKBP prolyl isomerase 8)
- FOXA1 (forkhead box A1)
- FOXA2 (forkhead box A2)
- GAS1 (growth arrest specific 1)
- GSC (goosecoid homeobox)
- MNX1 (motor neuron and pancreas homeobox 1)
- PAX7 (paired box 7)
- PSEN1 (presenilin 1)
- PSEN2 (presenilin 2)
- SHH (sonic hedgehog signaling molecule)
- SMO (smoothened, frizzled class receptor)
- TCTN1 (tectonic family member 1)
- WNT3A (Wnt family member 3A)
